# TSC1-TSC2 complex

Organism: Xenopus tropicalis
Source: Gene Ontology annotations
Aspect: cellular component
Evidence codes: IBA biological aspect of ancestor; IEA electronic annotation

A protein complex consisting of at least tumerin and hamartin; its formation may regulate hamartin homomultimer formation. The complex acts as a GTPase activating protein (GAP) for the small GTPase (Rheb), and inhibits the TOR signaling pathway.

Genes annotated directly (4):
- LOC101733051 (tuberin-like): part of, IEA
- tbc1d7 (TBC1 domain family member 7): part of, IBA
- tsc1 (TSC complex subunit 1): part of, IBA
- tsc2 (TSC complex subunit 2): part of, IEA; IBA

Identifier: GO:0033596
Synonyms: tuberin-hamartin complex; tuberous sclerosis complex
Parent terms: is a protein-containing complex; part of cytosol
